Organism: Aspergillus nidulans FGSC A4
Source: Gene Ontology annotations
Aspect: molecular function
Evidence codes: IBA biological aspect of ancestor; IEA electronic annotation; IMP mutant phenotype

Genes annotated directly (1):
- ANIA_04603: enables, IMP PMID:395416; IMP PMID:5680610; IBA; IEA

GO term: allantoinase activity
Catalysis of the reaction: allantoin + H2O = allantoate.
Identifier: GO:0004038
Parent terms: is a hydrolase activity, acting on carbon-nitrogen (but not peptide) bonds, in cyclic amides
